Organism: Caenorhabditis elegans
Source: WormEnrichr library GO Biological Process AutoRIF Predicted zscore
Set type: genes predicted for the term from their co-expression with genes already linked to it

Genes (200):
marc-5, unc-7, nssp-61, pdf-1, trp-2, dmsr-1, sng-1, arcp-1, syd-1, gbb-1, cah-6, dgk-5, dgk-1, unc-80, dmsr-8, mfsd-6, gar-1, olrn-1, aex-6, lin-14, kvs-3, unc-2, xbx-5, T07F12.4, cal-4,
cho-1, rgs-6, cdka-1, F21D12.3, arrd-17, F54G2.1, tag-180, pll-1, nlp-55, tax-6, frm-8, abts-3, nrx-1, arrd-6, trk-1, flp-15, rpy-1, gpa-7, ndrr-2, F54C9.7, egl-8, unc-79, nanp-1, fmil-1, nhr-88,
cha-1, rab-3, acy-2, cab-1, twk-17, srsy-2, sul-2, dop-1, pde-1, lite-1, H10E21.5, clip-1, eat-4, unc-73, daf-37, gar-2, unc-43, cpna-5, flp-18, C29H12.6, unc-104, ncx-4, lgc-39, K09E9.4, nep-26,
madd-4, VM106R.1, unc-18, kcnl-1, exp-2, zig-5, ilcr-1, unc-9, tpa-1, plc-1, nep-21, nssp-70, M03C11.1, egl-21, ptp-3, nlp-14, prhg-1, ssr-2, ccb-1, rimb-1, ida-1, tbc-8, aex-3, Y54G2A.26, sol-1,
jip-1, F10E7.9, sipa-1, gpa-3, camt-1, unc-10, unc-14, nhr-1, dyn-1, glb-24, tom-1, sad-1, ckk-1, unc-41, unc-58, flp-1, C26D10.6, tyra-3, nep-11, F28E10.1, dop-2, seb-3, lgc-56, flp-9, K05F1.6,
DH11.5, glc-3, nlp-13, nhr-40, ZC581.9, mgl-3, C03H5.6, F20D6.8, snt-4, cest-19, npr-2, rbf-1, pdfr-1, mpz-1, rga-6, kin-1, ckr-2, unc-1, cah-2, H01G02.3, unc-77, T28D6.5, F19C6.3, hif-1, pitp-1,
hda-4, nlp-18, pghm-1, nssp-80, sue-1, W05H12.1, pdf-2, inx-1, F58H1.7, nssp-60, clh-2, F32B5.7, glb-25, npr-3, aexr-3, pef-1, bug-1, drn-1, nrsn-1, T12A7.2, kcnl-2, gbb-2, pde-4, unc-13, amt-3,
unc-103, aat-5, jnk-1, nlp-8, daf-5, egl-2, flp-7, snt-3, gpcp-1, nca-2, dop-5, gnrr-4, F54E4.3, sbt-1, cmk-1, nlp-1, qui-1, ptl-1, dgk-3, npr-7, pde-3, ZK265.7, unc-36, atln-2, twk-2

Gene list: peptide metabolic process (GO:0006518)
